Oropouche fever
Rattus norvegicus, Rat Genome Database disease ontology annotations

A viral infectious disease that results in infection, has material basis in Oropouche virus (Orthobunyavirus oropoucheense), which is transmitted by biting midge, Culicoides paraensis. The infection has symptom fever, has symptom chills, has symptom headache, has symptom anorexia, has symptom muscle pain, has symptom joint pain, and has symptom vomiting.

Identifier: DOID:0050521
Parent terms: is a Bunyaviridae Infections
Evidence codes: ISO sequence orthology

Genes annotated directly (1):
- Irf5 (interferon regulatory factor 5): ISO PMID:26468541
